Organism: Homo sapiens
Source: miEAA, miRTarBase mature

microRNAs (1):
hsa-miR-92a-3p

microRNA set: TYMP
